sevenless binding
Mus musculus, Gene Ontology annotations

Binding to a sevenless (sev) protein, a receptor tyrosine kinase.

Identifier: GO:0005118
Synonyms: sev binding
Parent terms: is a signaling receptor binding
Aspect: molecular function
Evidence codes: IEA electronic annotation

Genes annotated directly (1):
- Gprc5c (G protein-coupled receptor, family C, group 5, member C): enables, IEA
